Organism: Homo sapiens
Source: HGNC gene groups

Members (12):
TRDV2, TRD, TRDC, TRDD1, TRDD2, TRDJ3, TRDV3, TRDV1, TRDJ1, TRDD3, TRDJ2, TRDJ4

Gene group: T cell receptor delta locus at 14q11.2 (TRD)
The TRD locus at 14q11.2 contains TRDV (variable) genes, TRDD (diversity) genes, TRDJ (joining) genes and one TRDC (constant) gene. References: PMID:24600447.
Identifier: HGNC group 374
Parent terms: subgroup of T cell receptors (TR)
